USF1 (upstream transcription factor 1) (part 5 of 7)
Homo sapiens, GTRD 20.06

Method: at least one ChIP-seq meta-cluster of the factor in the promoter, -1000 to +100 bp from the transcription start site

Bound genes, continued:
LINC02381, LINC02401, LINC02403, LINC02404, LINC02412, LINC02418, LINC02420, LINC02424, LINC02443, LINC02453, LINC02454, LINC02458, LINC02473, LINC02482, LINC02525, LINC02532, LINC02569, LINC02572, LINC02579, LINC02583, LINC02587, LINC02593, LINC02608, LINC02609, LINC02610,
LINC02611, LINC02613, LINC02614, LINC02615, LINC02623, LINC02633, LINC02642, LINC02643, LINC02669, LINC02688, LINC02691, LINC02693, LINC02709, LINC02716, LINC02722, LINC02724, LINC02733, LINC02735, LINC02739, LINC02744, LINC02762, LINC02764, LINC02777, LINC02800, LINC02831,
LINC02843, LINC02844, LINC02846, LINC02848, LINC02851, LINC02863, LINC02870, LINC02872, LINC02875, LINC02889, LINC02901, LINC02909, LINC02944, LINC02953, LINC02955, LINC02957, LINC02965, LINC02971, LINC02980, LINC02985, LINC02987, LINC03002, LINC03007, LINC03008, LINC03009,
LINC03011, LINC03014, LINC03015, LINC03021, LINC03034, LINC03040, LINC03042, LINC03051, LINC03052, LINC03065, LINC03100, LINC03125, LINC03143, LINC03146, LINC03235, LINGO1, LINGO1-AS2, LINS1, LIPA, LIPC, LIPE, LIPG, LIPT1, LIPT2, LIPT2-AS1,
LITAF, LITATS1, LIX1L, LIX1L-AS1, LKAAEAR1, LL0XNC01-250H12.3, LL22NC01-81G9.3, LLGL1, LLGL2, LLPH, LLPH-DT, LMAN1, LMAN1L, LMAN2, LMAN2L, LMBR1, LMBR1L, LMBRD1, LMBRD2, LMCD1, LMF1, LMF1-AS1, LMF2, LMLN, LMNA,
LMNB1, LMNB1-DT, LMNB2, LMNTD2, LMNTD2-AS1, LMO1, LMO2, LMO4, LMO7, LMO7-AS1, LMTK1, LMTK2, LMTK3, LNC-LBCS, LNCATV, LNCMB1, LNCOC1, LNCOG, LNP1, LNPEP, LNPK, LNX1, LNX2, LOC100128293, LOC100129344,
LOC100129734, LOC100130357, LOC100130612, LOC100131041, LOC100132659, LOC100287014, LOC100287148, LOC100287808, LOC100288001, LOC100288123, LOC100288416, LOC100288637, LOC100289230, LOC100419318, LOC100419700, LOC100419762, LOC100419928, LOC100420020, LOC100421173, LOC100421257, LOC100422319, LOC100422399, LOC100422497, LOC100422639, LOC100505942,
LOC100506235, LOC100506271, LOC100506405, LOC100506474, LOC100507053, LOC100507250, LOC100533643, LOC100652758, LOC100996437, LOC100996660, LOC101059974, LOC101926907, LOC101927259, LOC101927344, LOC101927450, LOC101927468, LOC101927572, LOC101927609, LOC101927661, LOC101927687, LOC101927702, LOC101927708, LOC101927793, LOC101927839, LOC101927993,
LOC101928053, LOC101928499, LOC101928855, LOC101928893, LOC101928965, LOC101929021, LOC101929270, LOC101929408, LOC101929488, LOC101929494, LOC101929536, LOC101929566, LOC101929609, LOC101929698, LOC102546299, LOC102606466, LOC102723324, LOC102723413, LOC102723544, LOC102723566, LOC102723701, LOC102723834, LOC102723971, LOC102724023, LOC102724087,
LOC102724323, LOC102724594, LOC102724877, LOC105274304, LOC105369147, LOC105369167, LOC105369306, LOC105369329, LOC105369728, LOC105369885, LOC105369911, LOC105370047, LOC105370061, LOC105370103, LOC105370185, LOC105370532, LOC105370645, LOC105370777, LOC105370792, LOC105370921, LOC105370941, LOC105370947, LOC105371062, LOC105371083, LOC105371240,
LOC105371430, LOC105371773, LOC105371789, LOC105371899, LOC105372143, LOC105372165, LOC105372187, LOC105372244, LOC105372295, LOC105372430, LOC105372480, LOC105372558, LOC105372705, LOC105372710, LOC105372753, LOC105372988, LOC105372990, LOC105373223, LOC105373418, LOC105373496, LOC105373974, LOC105374428, LOC105374796, LOC105374971, LOC105375148,
LOC105375483, LOC105375903, LOC105375924, LOC105376713, LOC105376805, LOC105376892, LOC105377134, LOC105378482, LOC105379230, LOC105379327, LOC105379342, LOC107984010, LOC107984643, LOC107984851, LOC107984948, LOC107985532, LOC107985535, LOC107986277, LOC112267969, LOC112268176, LOC115308161, LOC122455340, LOC122526780, LOC124900192, LOC124900193,
LOC124900209, LOC124900212, LOC124900217, LOC124900237, LOC124900247, LOC124900268, LOC124900270, LOC124900275, LOC124900339, LOC124900372, LOC124900375, LOC124900414, LOC124900430, LOC124900449, LOC124900562, LOC124900637, LOC124900824, LOC124901122, LOC124901355, LOC124901405, LOC124901449, LOC124901528, LOC124901582, LOC124902045, LOC124902108,
LOC124902280, LOC124902453, LOC124902629, LOC124902769, LOC124902847, LOC124902860, LOC124902923, LOC124903031, LOC124903372, LOC124903398, LOC124903523, LOC124903629, LOC124903667, LOC124903670, LOC124903852, LOC124903931, LOC124903956, LOC124904039, LOC124904048, LOC124904154, LOC124904411, LOC124904498, LOC124904522, LOC124904535, LOC124904542,
LOC124904544, LOC124904546, LOC124904613, LOC124904631, LOC124904634, LOC124904686, LOC124904695, LOC124904795, LOC124904863, LOC124904890, LOC124904917, LOC124905013, LOC124905068, LOC124905092, LOC124905119, LOC124905134, LOC124906135, LOC124906209, LOC124906712, LOC124906892, LOC124907725, LOC124907760, LOC124907880, LOC124907890, LOC124909376,
LOC124909383, LOC124909425, LOC127814295, LOC284798, LOC338694, LOC375196, LOC388282, LOC392787, LOC642474, LOC645967, LOC646548, LOC729732, LOC730098, LOC730338, LOC730668, LOH12CR2, LONP1, LONP2, LONRF1, LONRF3, LOX, LOXHD1, LOXL1, LOXL2, LOXL2-AS1,
LOXL3, LOXL4, LPAR2, LPAR5, LPCAT1, LPCAT2, LPCAT3, LPCAT4, LPGAT1, LPGAT1-AS1, LPIN1, LPIN2, LPIN3, LPP, LPP-AS2, LPXN, LRATD1, LRATD2, LRBA, LRCH1, LRCH3, LRCH4, LRCOL1, LRFN2, LRFN4,
LRG1, LRGUK, LRIF1, LRIG1, LRIG2, LRIG2-DT, LRIG3, LRIG3-DT, LRMDA, LRP1, LRP10, LRP11, LRP12, LRP1B, LRP2BP, LRP2BP-AS1, LRP3, LRP4, LRP4-AS1, LRP5, LRP5L, LRP6, LRP8, LRPAP1, LRPPRC,
LRR1, LRRC1, LRRC10B, LRRC14, LRRC14B, LRRC15, LRRC2, LRRC20, LRRC23, LRRC24, LRRC27, LRRC28, LRRC3, LRRC3-DT, LRRC32, LRRC34, LRRC36, LRRC37A, LRRC37A11P, LRRC37A15P, LRRC37A16P, LRRC37A17P, LRRC37A3, LRRC37A5P, LRRC37A6P,
LRRC37B, LRRC39, LRRC4, LRRC40, LRRC41, LRRC42, LRRC43, LRRC45, LRRC46, LRRC47, LRRC49, LRRC4C, LRRC51, LRRC52, LRRC56, LRRC57, LRRC58, LRRC59, LRRC61, LRRC63, LRRC7, LRRC71, LRRC74B, LRRC75A, LRRC75B,
LRRC8A, LRRC8B, LRRC8C, LRRC8C-DT, LRRC8D, LRRC8E, LRRC9, LRRCC1, LRRD1, LRRFIP1, LRRFIP2, LRRFIP2P1, LRRIQ1, LRRIQ3, LRRK1, LRRN1, LRSAM1, LRTM2, LRWD1, LSG1, LSM1, LSM10, LSM11, LSM12, LSM14A,
LSM14B, LSM2, LSM4, LSM5, LSM6, LSM7, LSM8, LSP1, LSR, LSS, LST1, LTA4H, LTAP1, LTB4R, LTBP1, LTBP2, LTBP3, LTBP4, LTBR, LTC4S, LTK, LTN1, LTO1, LTV1, LUC7L,
LUC7L2, LUC7L3, LUCAT1, LUM, LURAP1L, LURAP1L-AS1, LUZP1, LXN, LY6G5C, LY6H, LY6K, LY9, LY96, LYAR, LYG2, LYL1, LYN, LYNX1, LYPD1, LYPD3, LYPD5, LYPD6, LYPD6B, LYPLA1, LYPLA2,
LYPLAL1, LYPLAL1-DT, LYRM1, LYRM2, LYRM4, LYRM7, LYRM9, LYSET, LYSMD1, LYSMD2, LYSMD3, LYSMD4, LYST, LYZ, LZIC, LZTFL1, LZTR1, LZTS1, LZTS1-AS1, LZTS2, LZTS3, M1AP, M6PR, MAB21L3, MAB21L4,
MACC1, MACC1-OT1, MACF1, MACIR, MACO1, MACROD1, MACROD2, MACROH2A1, MAD1L1, MAD2L1, MAD2L1BP, MAD2L2, MADCAM1, MADD, MAEA, MAEL, MAF, MAF1, MAFA, MAFB, MAFF, MAFG, MAFK, MAFTRR, MAGEA11,
MAGEA12, MAGEC1, MAGED1, MAGED2, MAGEF1, MAGEH1, MAGI1, MAGI2, MAGI2-AS3, MAGI3, MAGIX, MAGOH, MAGOH-DT, MAGOHB, MAGT1, MAHAC, MAIP1, MAJIN, MAK, MAK16, MAL2, MALAT1, MALL, MALSU1, MALT1,
MAMDC4, MAML1, MAML2, MAML3, MAMLD1, MAN1A1, MAN1A2, MAN1B1, MAN1B1-DT, MAN1C1, MAN2A1, MAN2A2, MAN2B1, MAN2B2, MAN2C1, MANBA, MANBAL, MANEA, MANEA-DT, MANEAL, MANF, MANSC1, MAOA, MAP1A, MAP1B,
MAP1LC3A, MAP1LC3B, MAP1S, MAP2, MAP2K1, MAP2K2, MAP2K3, MAP2K4, MAP2K4P1, MAP2K5, MAP2K5-DT, MAP2K6, MAP2K7, MAP3K1, MAP3K10, MAP3K11, MAP3K12, MAP3K13, MAP3K14, MAP3K19, MAP3K2, MAP3K2-DT, MAP3K21, MAP3K3, MAP3K4,
MAP3K4-AS1, MAP3K5, MAP3K6, MAP3K7, MAP3K7CL, MAP3K8, MAP3K9, MAP3K9-DT, MAP4, MAP4K1, MAP4K2, MAP4K3, MAP4K3-DT, MAP4K4, MAP4K5, MAP6, MAP6D1, MAP7, MAP7-AS1, MAP7D1, MAP7D3, MAP9, MAPDA, MAPK1, MAPK10,
MAPK11, MAPK12, MAPK14, MAPK15, MAPK1IP1L, MAPK3, MAPK6, MAPK6-DT, MAPK7, MAPK8, MAPK8IP1, MAPK8IP2, MAPK8IP3, MAPK9, MAPK9-DT, MAPKAP1, MAPKAPK2, MAPKAPK3, MAPKAPK5, MAPKAPK5-AS1, MAPKBP1, MAPRE1, MAPRE2, MAPT, MARCHF10,
MARCHF10-AS1, MARCHF2, MARCHF3, MARCHF4, MARCHF5, MARCHF6, MARCHF6-DT, MARCHF7, MARCHF8, MARCHF9, MARCKS, MARF1, MARK2, MARK2P5, MARK3, MARK4, MARS1, MARS2, MARVELD1, MARVELD2, MARVELD3, MAS1L, MASCRNA, MAST1, MAST2,
MAST3, MAST4, MASTL, MAT1A, MAT2A, MAT2B, MATCAP1, MATCAP2, MATK, MATN1, MATN1-AS1, MATN2, MATN3, MATR3, MAU2, MAVS, MAX, MAZ, MB, MBD1, MBD2, MBD3, MBD3L1, MBD4, MBD5,
MBD6, MBIP, MBL1P, MBLAC1, MBLAC2, MBNL1, MBNL1-AS1, MBNL2, MBNL3, MBOAT1, MBOAT2, MBOAT7, MBP, MBTD1, MBTPS1, MBTPS2, MC3R, MC5R, MCAM, MCAT, MCC, MCCC1, MCCC2, MCEE, MCF2,
MCF2L, MCF2L2, MCF2L2P1, MCFD2, MCHR1, MCHR2-AS1, MCIDAS, MCL1, MCM10, MCM2, MCM3, MCM3AP, MCM3AP-AS1, MCM4, MCM5, MCM6, MCM7, MCM8, MCM8-AS1, MCM9, MCMBP, MCMDC2, MCOLN1, MCOLN2, MCOLN3,
MCPH1, MCPH1-DT, MCRIP1, MCRIP2, MCRS1, MCTP1, MCTP2, MCTS1, MCTS2, MCU, MCUB, MDC1, MDGA1, MDH1, MDH1B, MDH2, MDK, MDM2, MDM4, MDN1, MDP1, MDS2, ME1, ME2, ME3,
MEA1, MEAF6, MECOM, MECP2, MECR, MED1, MED10, MED11, MED12, MED12L, MED13, MED13L, MED14, MED15, MED15P9, MED16, MED17, MED18, MED19, MED20, MED21, MED22, MED23, MED24, MED25,
MED26, MED27, MED28, MED28-DT, MED29, MED30, MED31, MED4, MED6, MED7, MED8, MED9, MEF2A, MEF2C, MEF2C-AS1, MEF2D, MEGF10, MEGF11, MEGF6, MEGF8, MEGF9, MEI1, MEIG1, MEIOB, MEIOC,
MEIS1, MEIS1-AS2, MEIS2, MEIS3, MELK, MELTF, MELTF-AS1, MEMO1, MEMO1P5, MEN1, MEOX1, MEOX2, MEPCE, MERTK, MESD, MESP1, MESP2, MEST, MESTIT1, MET, METAP1, METAP1D, METAP2, Metazoa_SRP, METRN,
METRNL, METTL1, METTL13, METTL14, METTL14-DT, METTL15, METTL16, METTL17, METTL18, METTL21A, METTL22, METTL23, METTL24, METTL25, METTL25B, METTL26, METTL27, METTL2A, METTL2B, METTL3, METTL4, METTL5, METTL6, METTL8, METTL9,
MEX3A, MEX3B, MEX3C, MEX3D, MFAP1, MFAP2, MFAP3, MFAP4, MFF, MFF-DT, MFGE8, MFHAS1, MFN1, MFN2, MFNG, MFSD1, MFSD11, MFSD12, MFSD2A, MFSD2B, MFSD6, MFSD6L, MFSD8, MGA, MGARP,
MGAT1, MGAT2, MGAT3, MGAT4A, MGAT4B, MGAT4D, MGAT5, MGAT5B, MGC12916, MGC16275, MGLL, MGME1, MGMT, MGRN1, MGST1, MGST2, MGST3, MHENCR, MIA2, MIA2-AS1, MIA3, MIAT, MIATNB, MIB1, MIB2,
MICA, MICA-AS1, MICAL1, MICAL2, MICAL3, MICALL1, MICALL2, MICB, MICOS10, MICOS10-DT, MICOS13, MICU1, MICU2, MICU3, MID1, MID1IP1, MID2, MIDEAS, MIDEAS-AS1, MIDN, MIEF1, MIEF2, MIEN1, MIER1, MIER2,
MIER3, MIF, MIF4GD, MIF4GD-DT, MIGA1, MIGA2, MIIP, MILIP, MIMS1, MIMS2, MIMT1, MINAR1, MINCR, MINDY1, MINDY2, MINDY2-DT, MINDY3, MINDY4, MINK1, MINPP1, MIOS, MIPEP, MIPEPP3, MIPOL1, MIR1-1HG,
MIR100HG, MIR106AHG, MIR1205, MIR1207, MIR1225, MIR1227, MIR1238, MIR1245B, MIR1250, MIR1260A, MIR1260B, MIR1267, MIR1284, MIR1289-1, MIR1293, MIR1302-3, MIR130AHG, MIR132, MIR137HG, MIR142HG, MIR146B, MIR148B, MIR150, MIR152, MIR153-1,
MIR1538, MIR155HG, MIR17HG, MIR181A2HG, MIR183, MIR191, MIR1915, MIR1915HG, MIR193A, MIR193B, MIR193BHG, MIR194-2HG, MIR1976, MIR199A1, MIR199B, MIR202HG, MIR210, MIR210HG, MIR2113HG, MIR212, MIR219A1, MIR219A2HG, MIR22HG, MIR26A1, MIR301B,
MIR3065, MIR30D, MIR3120, MIR3121, MIR3124, MIR3143, MIR3148, MIR3150BHG, MIR3154, MIR3155A, MIR3160-2, MIR3178, MIR3180-4, MIR3180-5, MIR3181, MIR3185, MIR3188, MIR3189, MIR3190, MIR3193, MIR3196, MIR3197, MIR3199-2, MIR320A, MIR326,
MIR33A, MIR342, MIR345, MIR346, MIR34AHG, MIR3529, MIR3613, MIR3646, MIR3649, MIR3659HG, MIR365BHG, MIR3663, MIR3665, MIR3667HG, MIR3678, MIR3679, MIR3681HG, MIR3688-2, MIR375, MIR378A, MIR378D2HG, MIR3907, MIR3909, MIR3912, MIR3913-1,
MIR3928, MIR3939, MIR3944, MIR4252, MIR4258, MIR4259, MIR4262, MIR4273, MIR4276, MIR4278, MIR4279, MIR429, MIR4300HG, MIR4303, MIR4309, MIR4311, MIR4317, MIR4425, MIR4428, MIR4434, MIR4435-2HG, MIR4437, MIR4444-2, MIR4449, MIR4453HG,
MIR4458HG, MIR4466, MIR4470, MIR4479, MIR4482, MIR4488, MIR4500HG, MIR4505, MIR4507, MIR4512, MIR4514, MIR4515, MIR4519, MIR451B, MIR4521, MIR4522, MIR4525, MIR4526, MIR4527, MIR4530, MIR4531, MIR4536-1, MIR4537, MIR4538, MIR4539,
MIR4632, MIR4637, MIR4638, MIR4648, MIR4659B, MIR4660, MIR4661, MIR4664, MIR4665, MIR4669, MIR4672, MIR4674, MIR4690, MIR4703, MIR4706, MIR4710, MIR4716, MIR4726, MIR4727, MIR4729, MIR4733, MIR4733HG, MIR4734, MIR4739, MIR4746,
MIR4754, MIR4756, MIR4757, MIR4767, MIR4770, MIR4777, MIR4779, MIR4787, MIR483, MIR4999, MIR5008, MIR5087, MIR5091, MIR5093, MIR5188, MIR5189, MIR5190, MIR548AL, MIR548AQ, MIR548AU, MIR548AW, MIR548H2, MIR548H4, MIR550A1, MIR550A2,
MIR550B1, MIR551A, MIR557, MIR5588, MIR5684, MIR5687, MIR5694, MIR5695, MIR5696, MIR5699, MIR5700, MIR5708, MIR574, MIR575, MIR5787, MIR584, MIR589, MIR600HG, MIR6068, MIR6075, MIR6081, MIR6090, MIR615, MIR638, MIR640,
MIR641, MIR642A, MIR6508, MIR6509, MIR657, MIR670, MIR6740, MIR6745, MIR6762, MIR6777, MIR6779, MIR6781, MIR6790, MIR6797, MIR6802, MIR6809, MIR6815, MIR6821, MIR6830, MIR6832, MIR6833, MIR6846, MIR6853, MIR6855, MIR6860,
MIR7-3, MIR7-3HG, MIR7111, MIR7153, MIR7155, MIR759, MIR760, MIR762HG, MIR7845, MIR7849, MIR7974, MIR7976, MIR8059, MIR8070, MIR8089, MIR9-1HG, MIR9-3HG, MIR933, MIR96, MIR99AHG, MIRLET7I, MIRLET7IHG, MIS12, MIS18A, MIS18BP1,
MISFA, MISO1, MISP3, MITD1, MITF, MIX23, MKI67, MKKS, MKLN1, MKLN1-AS, MKNK1, MKNK2, MKRN1, MKRN2, MKRN3, MKS1, MLC1, MLEC, MLF1, MLF1-DT, MLF2, MLH1, MLH3, MLKL, MLLT1,
MLLT10, MLLT3, MLLT6, MLNR, MLPH, MLST8, MLX, MLXIP, MLXIPL, MLYCD, MMAB, MMACHC, MMADHC, MMD, MMEL1, MMGT1, MMP11, MMP14, MMP15, MMP17, MMP2, MMP24, MMP24OS, MMP25, MMS19,
MMS22L, MMUT, MN1, MNAT1, MND1, MNMIP1, MNS1, MNT, MNX1, MNX1-AS2, MOAP1, MOB1A, MOB1B, MOB2, MOB3A, MOB3B, MOB3C, MOB4, MOCOS, MOCS1, MOCS2, MOCS2-DT, MOCS3, MOGAT1, MOGS,
MOK, MON1A, MON1B, MON2, MORC2, MORC2-AS1, MORC3, MORC4, MORF4L1, MORF4L2, MORN1, MORN2, MORN3, MORN4, MORN5, MOSMO, MOSPD1, MOSPD2, MOSPD3, MOV10, MOV10L1, MOXD1, MPC1, MPC2, MPDU1,
MPDU1-AS1, MPDZ, MPG, MPHOSPH10, MPHOSPH6, MPHOSPH8, MPHOSPH9, MPI, MPIG6B, MPLKIP, MPND, MPO, MPP1, MPP2, MPP3, MPPE1, MPPE1P2, MPRIP, MPST, MPV17, MPV17L, MPV17L2, MPZ, MPZL1, MPZL2,
MR1, MRAP, MRAP2, MRAS, MRC1, MRE11, MREG, MRFAP1, MRFAP1L1, MRFAP1L2, MRGBP, MRGPRE, MRGPRG, MRI1, MRM1, MRM2, MRM3, MRNIP, MRNIP-DT, MRO, MROH1, MROH2A, MROH5, MROH6, MROH8,
MRPL1, MRPL10, MRPL11, MRPL12, MRPL13, MRPL14, MRPL15, MRPL16, MRPL17, MRPL18, MRPL19, MRPL2, MRPL20, MRPL20-AS1, MRPL21, MRPL22, MRPL24, MRPL27, MRPL28, MRPL3, MRPL30, MRPL32, MRPL33, MRPL34, MRPL35,
MRPL36, MRPL37, MRPL38, MRPL39, MRPL4, MRPL40, MRPL41, MRPL42, MRPL43, MRPL44, MRPL45, MRPL46, MRPL47, MRPL48, MRPL49, MRPL50, MRPL51, MRPL52, MRPL53, MRPL54, MRPL55, MRPL57, MRPL58, MRPL9, MRPS10,
MRPS11, MRPS12, MRPS14, MRPS15, MRPS16, MRPS17, MRPS18A, MRPS18B, MRPS18C, MRPS2, MRPS21, MRPS22, MRPS23, MRPS24, MRPS25, MRPS26, MRPS27, MRPS28, MRPS30, MRPS30-DT, MRPS31, MRPS31P5, MRPS33, MRPS34, MRPS35,
MRPS5, MRPS6, MRPS7, MRPS9, MRRF, MRS2, MRTFA, MRTFB, MRTO4, MS4A1, MS4A13, MS4A15, MS4A5, MSANTD1, MSANTD2, MSANTD2-AS1, MSANTD3, MSANTD4, MSC-AS1, MSH2, MSH3, MSH5, MSH5-SAPCD1, MSH6, MSI1,
MSI2, MSL1, MSL2, MSL3, MSL3P1, MSLNL, MSMO1, MSMP, MSN, MSRA, MSRB1, MSRB2, MSRB3, MST1, MST1R, MSTO1, MSX1, MT-ATP6, MT-ATP8, MT-CYB, MT-ND2, MT-ND3, MT-ND4, MT-ND4L, MT-ND6,
MT-RNR1, MT-TA, MT-TC, MT-TD, MT-TE, MT-TF, MT-TG, MT-TH, MT-TI, MT-TK, MT-TM, MT-TN, MT-TP, MT-TR, MT-TS1, MT-TS2, MT-TT, MT-TY, MT1A, MT1E, MT1F, MT1G, MT1H, MT1X, MT2A,
MT3, MTA1, MTA1-DT, MTA2, MTA3, MTAP, MTARC2, MTBP, MTCH1, MTCH2, MTCL1, MTCL2, MTCO1P20, MTCO2P20, MTCO2P34, MTCO3P12, MTCP1, MTDH, MTDHP3, MTERF1, MTERF2, MTERF3, MTERF4, MTF1, MTF2,
MTFMT, MTFP1, MTFR1, MTFR1L, MTFR2, MTG1, MTG2, MTHFD1, MTHFD1L, MTHFD2, MTHFD2L, MTHFR, MTHFS, MTHFSD, MTIF2, MTIF3, MTLN, MTM1, MTMR10, MTMR11, MTMR12, MTMR14, MTMR2, MTMR3, MTMR4,
MTMR8, MTMR9, MTMR9LP, MTNAP1, MTND1P15, MTND5P11, MTO1, MTOR, MTPAP, MTPN, MTR, MTRES1, MTREX, MTRF1, MTRF1L, MTRFR, MTRR, MTSS1, MTSS2, MTTP, MTURN, MTUS1, MTUS1-DT, MTUS2, MTX1,
MTX2, MTX3, MUC1, MUC12, MUC15, MUC20, MUC3A, MUC5B, MUC6, MUCL1, MUL1, MUS81, MUTYH, MVB12A, MVB12B, MVD, MVK, MVP, MX2, MXD1, MXD3, MXD4, MXI1, MXRA7, MXRA8,
MYADM, MYB, MYBBP1A, MYBL1, MYBL2, MYBPHL, MYC, MYCBP, MYCBP2, MYCBP2-AS1, MYCBPAP, MYCL, MYD88, MYDGF, MYEF2, MYEOV, MYF5, MYG1, MYH10, MYH11, MYH16, MYH3, MYH7B, MYH9, MYH9-DT,
MYL11, MYL12-AS1, MYL12A, MYL12B, MYL2, MYL3, MYL4, MYL5, MYL6, MYL6B, MYL6B-AS1, MYL9, MYLIP, MYMK, MYMX, MYNN, MYO10, MYO15A, MYO15B, MYO18A, MYO19, MYO1B, MYO1C, MYO1D, MYO1H,
MYO3B-AS1, MYO5A, MYO7A, MYO7B, MYO9A, MYO9B, MYOC, MYOCD, MYOCOS, MYOM1, MYOM2, MYOM3, MYORG, MYOZ3, MYPN, MYPOP, MYRF, MYRF-AS1, MYRIP, MYSM1, MYT1, MZB1, MZF1, MZT1, MZT2A,
MZT2B, N4BP1, N4BP2, N4BP2L1, N4BP2L2, NAA10, NAA15, NAA16, NAA20, NAA25, NAA30, NAA35, NAA38, NAA40, NAA50, NAA50P2, NAA60, NAA80, NAAA, NAALAD2, NAALADL1, NAALADL2, NAB1, NAB2, NABP1,
NABP2, NACA, NACA4P, NACAD, NACC1, NACC2, NADK, NADK2, NADSYN1, NAE1, NAF1, NAGA, NAGK, NAGLU, NAGPA, NAGPA-AS1, NAGS, NAIF1, NALT1, NAMPT, NAMPT-AS1, NANOS1, NANOS3, NANS, NAP1L1,
NAP1L4, NAPA, NAPB, NAPEPLD, NAPG, NAPRT, NAPSB, NARF, NARF-AS2, NARS1, NARS2, NASP, NAT1, NAT10, NAT14, NAT16, NAT9, NATD1, NAV1, NAV2, NAXD, NAXE, NBAS, NBDY, NBEA,
NBEAL1, NBEAL2, NBEAP2, NBN, NBPF1, NBPF11, NBPF12, NBPF25P, NBPF3, NBPF9, NBR1, NBR2, NCALD, NCAM1, NCAM1-AS2, NCAM2, NCAPD2, NCAPD3, NCAPG, NCAPG2, NCAPH, NCAPH2, NCBP1, NCBP2, NCBP2AS2,
NCBP2L, NCBP3, NCDN, NCEH1, NCF4, NCK1, NCK1-DT, NCK2, NCKAP1, NCKAP1L, NCKAP5L, NCKIPSD, NCLN, NCOA1, NCOA2, NCOA3, NCOA4, NCOA5, NCOA6, NCOA7, NCOR1, NCOR2, NCR2, NCR3, NCR3LG1,
NCS1, NCSTN, NDC1, NDC80, NDE1, NDEL1, NDFIP2, NDFIP2-AS1, NDOR1, NDP, NDRG1, NDRG2, NDRG3, NDRG4, NDST1, NDST2, NDST3, NDUFA10, NDUFA11, NDUFA12, NDUFA13, NDUFA2, NDUFA3, NDUFA5, NDUFA6,
NDUFA6-DT, NDUFA7, NDUFA8, NDUFA9, NDUFAB1, NDUFAF1, NDUFAF2, NDUFAF3, NDUFAF4, NDUFAF5, NDUFAF6, NDUFAF7, NDUFAF8, NDUFB1, NDUFB10, NDUFB11, NDUFB2, NDUFB2-AS1, NDUFB3, NDUFB4, NDUFB5, NDUFB5P1, NDUFB6, NDUFB7, NDUFB8,
NDUFB9, NDUFC1, NDUFC2, NDUFC2-KCTD14, NDUFS1, NDUFS2, NDUFS3, NDUFS4, NDUFS5, NDUFS6, NDUFS7, NDUFS8, NDUFV1, NDUFV1-DT, NDUFV2, NDUFV2-AS1, NDUFV3, NEAT1, NEB, NECAB1, NECAB2, NECAB3, NECAP1, NECAP2, NECTIN1,
NECTIN2, NECTIN3, NEDD1, NEDD4, NEDD4L, NEDD8, NEDD8-MDP1, NEDD9, NEFL, NEFM, NEGR1, NEIL1, NEIL2, NEIL3, NEK1, NEK10, NEK11, NEK2, NEK2-DT, NEK3, NEK4, NEK4P2, NEK5, NEK6, NEK7,
NEK8, NEK9, NELFA, NELFB, NELFCD, NELFE, NELL2, NEMF, NEMP1, NEMP2, NEMP2-DT, NENF, NEO1, NEPRO-AS1, NES, NET1, NETO1, NETO2, NEU1, NEU3, NEU4, NEURL1, NEURL1B, NEURL2, NEURL3,
NEURL4, NEUROD1, NEUROD4, NEUROD6, NEUROG1, NEUROG2, NEXMIF, NEXN, NF1, NF2, NFAT5, NFATC1, NFATC2, NFATC2IP, NFATC3, NFATC4, NFE2, NFE2L1, NFE2L1-DT, NFE2L2, NFIA, NFIA-AS1, NFIB, NFIB-AS1, NFIC,
NFIL3, NFIX, NFKB1, NFKB2, NFKBIA, NFKBIB, NFKBID, NFKBIE, NFKBIL1, NFKBIZ, NFRKB, NFS1, NFU1, NFX1, NFXL1, NFYA, NFYB, NFYC, NGDN, NGEF, NGFR, NGLY1, NGRN, NHEJ1, NHERF1,
NHLRC1, NHLRC2, NHLRC3, NHP2, NHS, NHSL1, NHSL2, NHSL3, NIBAN1, NIBAN2, NIBAN3, NICN1, NICOL1, NIF3L1, NIFK, NIFK-AS1, NIFKP6, NIM1K, NIN, NINJ2-AS1, NINL, NIP7, NIPA1, NIPA2, NIPAL1,
NIPAL3, NIPBL, NIPSNAP1, NIPSNAP2, NIPSNAP3B, NISCH, NIT1, NIT2, NKAIN1, NKAIN2, NKAIN4, NKAP, NKAPD1, NKAPP1, NKD2, NKILA, NKIRAS1, NKIRAS2, NKPD1, NKRF, NKTR, NKX1-2, NKX2-1, NKX2-2, NKX2-3,
NKX2-6, NKX3-1, NKX3-2, NLE1, NLGN1, NLGN2, NLGN4X, NLK, NLN, NLRC4, NLRC5, NLRP1, NLRP10, NLRP12, NLRP14, NLRP3, NLRP6, NLRX1, NMD3, NME1, NME1-NME2, NME2, NME4, NME6, NME7,
NME9, NMNAT1, NMNAT2, NMNAT3, NMRAL1, NMRAL2P, NMRK1, NMRK2, NMT1, NMT2, NMU, NMUR1, NNMT, NNT, NOA1, NOAZFP, NOB1, NOC2L, NOC3L, NOC4L, NOCT, NOD1, NOD2, NOG, NOL10,
NOL11, NOL12, NOL3, NOL4, NOL4L, NOL4L-DT, NOL6, NOL7, NOL8, NOL9, NOLC1, NOM1, NOMO1, NOMO2, NOMO3, NONO, NOP10, NOP14, NOP16, NOP2, NOP53, NOP53-AS1, NOP56, NOP58, NOP9,
NOPCHAP1, NORAD, NOS1AP, NOS3, NOSIP, NOTCH1, NOTCH2, NOTCH2P1, NOTCH3, NOTCH4, NOTO, NOTUM, NOVA1, NOVA1-DT, NOVA2, NOX5, NOXA1, NOXO1, NPAS1, NPAS2, NPAT, NPC1, NPC1L1, NPC2, NPDC1,
NPEPPS, NPEPPSP1, NPFFR1, NPFFR2, NPHP1, NPHP3, NPHP3-ACAD11, NPHP3-AS1, NPHP4, NPHS1, NPIPB2, NPL, NPLOC4, NPM1, NPM2, NPM3, NPPA, NPPA-AS1, NPPB, NPPC, NPR1, NPR3, NPRL2, NPRL3, NPTN,
NPTX1, NPTX2, NPW, NPY1R, NPY2R, NPY5R, NQO1, NQO1-DT, NQO2, NQO2-AS1, NR0B2, NR1D1, NR1D2, NR1H2, NR1H3, NR1I2, NR1I3, NR2C1, NR2C2, NR2C2AP, NR2E1, NR2F1-AS1, NR2F2, NR2F6, NR3C1,
NR3C1P1, NR3C2, NR4A1, NR4A2, NR4A3, NR5A1, NR5A2, NR6A1, NRARP, NRAS, NRAV, NRBF2, NRBP1, NRBP2, NRCAM, NRDC, NRDE2, NREP, NRF1, NRG2, NRGN, NRIP1, NRIP3, NRIP3-DT, NRL,
NRM, NRN1, NRN1L, NRP1, NRP2, NRROS, NRSN2, NRSN2-AS1, NRTN, NRXN1, NRXN2, NRXN3, NSA2, NSD1, NSD2, NSD3, NSDHL, NSFL1C, NSG1, NSG2, NSL1, NSMAF, NSMCE1, NSMCE1-DT, NSMCE2,
NSMCE3, NSMCE4A, NSMF, NSRP1, NSUN2, NSUN3, NSUN4, NSUN5, NSUN6, NT5C, NT5C1A, NT5C2, NT5C3A, NT5C3B, NT5DC1, NT5DC2, NT5DC3, NT5DC4, NT5M, NTAN1, NTAN1P3, NTAQ1, NTF3, NTHL1, NTMT1,
NTN1, NTN3, NTNG2, NTPCR, NTRK1, NTSR1, NUAK2, NUB1, NUBP1, NUBP2, NUBPL, NUCB1, NUCB1-AS1, NUCB2, NUCKS1, NUCKS1P1, NUCLEOLIN, NUDC, NUDCD1, NUDCD2, NUDCD3, NUDT1, NUDT10, NUDT11, NUDT12,
NUDT13, NUDT14, NUDT16, NUDT16-DT, NUDT16L1, NUDT16L2P, NUDT17, NUDT18, NUDT19, NUDT2, NUDT21, NUDT22, NUDT3, NUDT4, NUDT5, NUDT6, NUDT7, NUDT8, NUDT9, NUF2, NUFIP1, NUFIP2, NUMA1, NUMBL, NUP107,
NUP133, NUP153, NUP155, NUP160, NUP188, NUP205, NUP210, NUP214, NUP35, NUP37, NUP42, NUP43, NUP50, NUP50-DT, NUP54, NUP58, NUP62, NUP62CL, NUP85, NUP88, NUP93, NUP93-DT, NUP98, NUPR1, NUS1,
NUTF2, NUTM1, NUTM2A-AS1, NUTM2B-AS1, NVL, NWD2, NXF1, NXN, NXNL2, NXPE3, NXPH1, NXPH3, NXT1, NXT2, NYAP1, OAF, OARD1, OAS3, OASL, OASL2P, OAT, OAZ1, OAZ2, OAZ3, OBI1,
OBP2A, OBSCN, OBSCN-AS1, OBSL1, OCA2, OCEL1, OCIAD1, OCIAD2, OCLN, OCRL, ODAD1, ODAD3, ODAD4, ODC1, ODF1, ODF2, ODF2L, ODR4, OFD1, OGA, OGDH, OGDHL, OGFOD1, OGFOD2, OGFOD3,
OGFR, OGFR-AS1, OGFRL1, OGG1, OGT, OIP5-AS1, OLA1, OLFM1, OLFM2, OLFML2A, OLFML2B, OLIG1, OLIG2, OLMALINC, OMA1, ONECUT1, ONECUT2, OPA1, OPA3, OPLAH, OPN3, OPRD1, OPRK1, OPRL1, OPRM1,
OPTN, OR2I1, OR4D2, OR4F13P, OR51I2, OR51S1, OR5H4P, OR6M3P, ORAI1, ORAI2, ORAI3, ORC1, ORC2, ORC3, ORC4, ORC5, ORC6, ORMDL1, ORMDL2, ORMDL3, OS9, OSBP, OSBP2, OSBPL10, OSBPL11,
OSBPL1A, OSBPL3, OSBPL5, OSBPL6, OSBPL7, OSBPL8, OSBPL9, OSCAR, OSCP1, OSER1, OSER1-DT, OSGEP, OSGEPL1, OSGEPL1-AS1, OSGIN1, OSGIN2, OSM, OSMR, OST4, OSTC, OSTF1, OSTM1, OTOA, OTOAP1, OTOP2,
OTUB1, OTUB2, OTUD1, OTUD3, OTUD4, OTUD5, OTUD6B, OTUD6B-AS1, OTUD7A, OTUD7B, OTULIN, OTULIN-DT, OTULINL, OVCA2, OVGP1, OVOS2P, OXA1L, OXA1L-DT, OXCT1, OXLD1, OXNAD1, OXR1, OXSM, OXSR1, OXTR,
P2RX1, P2RX3, P2RX5, P2RX6, P2RX7, P2RY1, P2RY2, P2RY6, P2RY8, P3H1, P3H2, P3H2-AS1, P3H3, P3H4, P4HA1, P4HA2, P4HA3, P4HB, P4HTM, PA2G4, PAAF1, PABIR1, PABIR2, PABIR3, PABPC1,
PABPC1L, PABPC4, PABPC4-AS1, PABPN1, PACC1, PACRG, PACRGL, PACS1, PACS2, PACSIN1, PACSIN2, PACSIN3, PADI2, PAEP, PAEPP1, PAF1, PAFAH1B1, PAFAH1B2, PAFAH1B3, PAFAH2, PAG1, PAGE4, PAGE5, PAGR1, PAH,
PAICS, PAIP1, PAIP2, PAIP2B, PAK1, PAK1IP1, PAK2, PAK3, PAK4, PAK6-AS1, PALB2, PALD1, PALLD, PALM, PALM2, PALM2AKAP2, PALM3, PALS1, PALS2, PAM, PAM16, PAN2, PANK1, PANK1-AS1, PANK2,
PANK3, PANK4, PANX1, PANX2, PAOX, PAPOLA, PAPOLG, PAPPA, PAPSS1, PAQR3, PAQR4, PAQR5, PAQR5-DT, PAQR8, PAQR9, PAQR9-AS1, PARAIL, PARD3, PARD3B, PARD6A, PARD6B, PARD6G-AS1, PARG, PARGP1, PARK7,
PARL, PARM1, PARM1-AS1, PARN, PARP1, PARP10, PARP11, PARP12, PARP15, PARP16, PARP2, PARP3, PARP4, PARP6, PARP8, PARP9, PARPBP, PARS2, PARVA, PARVB, PARVG, PASD1, PASK, PATJ, PATL1,
PATL1-DT, PATL2, PATZ1, PAWR, PAWRP1, PAX6, PAX8, PAX9, PAXBP1, PAXBP1-AS1, PAXIP1, PAXIP1-DT, PBK, PBLD, PBRM1, PBX1, PBX2, PBX3, PBX4, PBXIP1, PC, PCAT19, PCAT7, PCBD1, PCBD2,
PCBP1, PCBP1-AS1, PCBP2, PCBP3, PCBP4, PCCA, PCCB, PCDH1, PCDH10, PCDH10-DT, PCDH12, PCDH17, PCDH18, PCDH8, PCDH9, PCDHA12, PCDHA4, PCDHA8, PCDHAC2, PCDHGB5, PCDHGB7, PCDHGC3, PCED1A, PCED1B, PCED1B-AS1,
PCF11, PCGF1, PCGF2, PCGF3, PCGF3-AS1, PCGF5, PCGF6, PCID2, PCIF1, PCK1, PCK2, PCLAF, PCLO, PCM1, PCMT1, PCMTD1, PCMTD2, PCNA, PCNP, PCNT, PCNX1, PCNX3, PCNX4, PCNX4-DT, PCOLCE,
PCOLCE-AS1, PCOLCE2, PCOTH, PCP4, PCSK1, PCSK4, PCSK5, PCSK6, PCSK7, PCSK9, PCTP, PCYOX1, PCYOX1L, PCYT1A, PCYT1B, PCYT2, PDAP1, PDCD1, PDCD10, PDCD11, PDCD1LG2, PDCD2, PDCD2L, PDCD4, PDCD5,
PDCD6, PDCD6IP, PDCD7, PDCL, PDCL3, PDE11A, PDE1A, PDE1B, PDE2A, PDE2A-AS1, PDE3A, PDE4A, PDE4B, PDE4C, PDE4D, PDE4D-AS1, PDE5A, PDE6B, PDE6D, PDE7A, PDE8A, PDF, PDGFB, PDGFC, PDGFD,
PDGFRA, PDGFRB, PDHA1, PDHB, PDHX, PDIA2, PDIA3, PDIA4, PDIA5, PDIA6, PDIK1L, PDK1, PDK2, PDK3, PDLIM1, PDLIM2, PDLIM4, PDLIM5, PDLIM7, PDP1, PDP2, PDPK1, PDPN, PDPR, PDPR2P,
PDRG1, PDS5A, PDS5B, PDSS1, PDSS2, PDX1, PDXDC1, PDXDC2P, PDXDC2P-NPIPB14P, PDXK, PDXP, PDXP-DT, PDZD11, PDZD2, PDZD7, PDZD8, PDZD9, PDZK1, PDZK1IP1, PDZRN3, PEAK1, PEAK3, PEAR1, PEBP1, PEBP4,
PECR, PEDS1, PEDS1-UBE2V1, PEF1, PEG13, PEG3, PELATON, PELI1, PELI2, PELI3, PELO-AS1, PELP1, PELP1-DT, PEMT, PEPD, PER1, PER2, PER3, PES1, PET100, PET117, PEX1, PEX10, PEX11A, PEX11B,
PEX11G, PEX12, PEX13, PEX14, PEX16, PEX19, PEX2, PEX26, PEX3, PEX39, PEX5, PEX5L, PEX6, PEX7, PFAS, PFDN1, PFDN1P2, PFDN2, PFDN4, PFDN5, PFDN6, PFKFB1, PFKFB2, PFKFB3, PFKFB3-AS1,
PFKFB4, PFKL, PFKM, PFKP, PFN1, PFN2, PFN3, PFN4, PGAM1, PGAM2, PGAM5, PGAP1, PGAP2, PGAP3, PGAP4, PGAP6, PGBD1, PGBD2, PGBD4, PGBD5, PGC, PGCKA1, PGD, PGF, PGGT1B,
PGK1, PGLS, PGLS-DT, PGLYRP2, PGLYRP4, PGM1, PGM2, PGM2L1, PGM3, PGM5P2, PGP, PGPEP1, PGRMC1, PGRMC2, PGS1, PHACTR1, PHACTR2, PHACTR2-AS1, PHACTR3, PHACTR4, PHAF1, PHAX, PHB1, PHB2, PHC1,
PHC2, PHC3, PHETA1, PHF1, PHF10, PHF11, PHF12, PHF13, PHF14, PHF19, PHF2, PHF20, PHF20L1, PHF21A, PHF21B, PHF23, PHF24, PHF3, PHF5A, PHF6, PHF7, PHF8, PHIP, PHKA2, PHKB,
PHKG1, PHKG2, PHLDA1, PHLDA1-AS1, PHLDA2, PHLDB1, PHLDB3, PHLPP1, PHLPP2, PHOSPHO1, PHOSPHO2, PHPT1, PHRF1, PHTF1, PHTF2, PHYH, PHYHD1, PHYHIP, PHYKPL, PI4K2A, PI4K2B, PI4KA, PI4KAP2, PI4KB, PIANP,
PIAS1, PIAS2, PIAS3, PIAS4, PIBF1, PICALM, PICK1, PICSAR, PID1, PIDD1, PIERCE1, PIERCE2, PIEZO1, PIF1, PIGA, PIGB, PIGBOS1, PIGC, PIGF, PIGG, PIGH, PIGK, PIGL, PIGM, PIGN,
PIGO, PIGO-AS1, PIGP, PIGQ, PIGR, PIGS, PIGT, PIGU, PIGV, PIGW, PIGX, PIGZ, PIH1D1, PIH1D2, PIK3AP1, PIK3C2A, PIK3C2B, PIK3C3, PIK3CA, PIK3CA-DT, PIK3CB, PIK3CD, PIK3IP1, PIK3R1, PIK3R2
